nephronophthisis 1
Homo sapiens, Rat Genome Database disease ontology annotations

A nephronophthisis that has material basis in homozygous or compound heterozygous mutation in or deletion of the NPHP1 gene on chromosome 2q13.

Identifier: DOID:0111112
Synonyms: juvenile nephronophthisis; juvenile nephronophthisis 1; Nephronophthisis, Familial Juvenile; NPH1; NPHP1; type 1 nephronophthisis
Parent terms: is a nephronophthisis
Evidence codes: EXP inferred from experiment; IAGP association of genotype and phenotype; ISS sequence or structural similarity

Genes annotated directly (14):
- AHI1 (Abelson helper integration site 1): IAGP from ClinVar PMID:15322546; IAGP from ClinVar PMID:25741868
- CEP290 (centrosomal protein 290): IAGP from ClinVar PMID:16199547; IAGP from ClinVar PMID:16682970; IAGP from ClinVar PMID:16682973; 8 more
- GLIS2 (GLIS family zinc finger 2): IAGP from ClinVar PMID:25741868
- IFT140 (intraflagellar transport 140): IAGP from ClinVar PMID:28492532
- INVS (inversin): IAGP from ClinVar PMID:12872123; IAGP from ClinVar PMID:22773737; IAGP from ClinVar PMID:25741868; 1 more
- IQCB1 (IQ motif containing B1): IAGP from ClinVar PMID:15723066; IAGP from ClinVar PMID:25741868; IAGP from ClinVar PMID:28492532
- KIF7 (kinesin family member 7): IAGP from ClinVar PMID:21552264
- NPHP1 (nephrocystin 1): EXP from CTD; IAGP from ClinVar; IAGP from OMIM; 14 more
- NPHP3 (nephrocystin 3): IAGP from ClinVar PMID:25741868; IAGP from ClinVar PMID:28492532
- NPHP4 (nephrocystin 4): IAGP from ClinVar PMID:12205563; IAGP from ClinVar PMID:21068128; IAGP from ClinVar PMID:23167750; 2 more
- RMND1 (required for meiotic nuclear division 1 homolog): IAGP from ClinVar PMID:24033266
- RPGRIP1L (RPGRIP1 like): IAGP from ClinVar PMID:19430481
- TMEM67 (transmembrane protein 67): IAGP from ClinVar PMID:17397051; IAGP from ClinVar PMID:18327255; IAGP from ClinVar PMID:19466712
- TTC21B (tetratricopeptide repeat domain 21B): IAGP from ClinVar PMID:17576681; IAGP from ClinVar PMID:18327258; IAGP from ClinVar PMID:18414213; 3 more
